Curated Gene Ontology annotations of one organism
Evidence codes: IDA direct assay

defense response to fungus (biological process, GO:0050832)
- P85102 (Antifungal protein): involved in, IDA PMID:16530884

serine-type endopeptidase inhibitor activity (molecular function, GO:0004867)
- P85102: enables, IDA PMID:16530884

Organism: Cullen corylifolium
